Organism: Macaca mulatta
Source: Gene Ontology annotations
Aspect: biological process
Evidence codes: IEA electronic annotation

Genes annotated directly (3):
- DGKH (diacylglycerol kinase eta): involved in, IEA
- PLCD1 (phospholipase C delta 1): involved in, IEA
- PRKCD (protein kinase C delta): involved in, IEA

GO term: phospholipase C/protein kinase C signal transduction
An intracellular signaling cassette that starts with activation of phospholipase C (PLC) activity and ends with the activation of protein kinase C (PKC). PLC produces inositol 1,4,5-trisphosphate (IP3) and diacylglycerol (DAG). IP3 regulates the opening of calcium channels in intracellular calcium store, leading to the release of calcium into the cytosol. Calcium and DAG activate protein kinase C (PKC), which in turn activates downstream effectors. This cassette is often part of the phospholipase C-activating G protein-coupled receptor signaling pathway.
Identifier: GO:0141212
Synonyms: PLC/PKC signaling; PLC/PKC/PKD signaling
Parent terms: is a intracellular signaling cassette
